SH3PXD2B
Homo sapiens, miEAA, miRTarBase mature

microRNAs (10):
- hsa-miR-1972
- hsa-miR-1-3p
- hsa-miR-335-5p
- hsa-miR-6792-3p
- hsa-miR-6856-5p
- hsa-miR-6758-5p
- hsa-miR-4645-5p
- hsa-miR-4691-5p
- hsa-miR-6749-3p
- hsa-miR-4673
